# dehydro-D-arabinono-1,4-lactone biosynthetic process

Organism: Candida albicans SC5314
Source: Gene Ontology annotations
Aspect: biological process
Evidence codes: IBA biological aspect of ancestor

The chemical reactions and pathways resulting in the formation of dehydro-D-arabinono-1,4-lactone, the gamma-lactone (5R)-3,4-dihydroxy-5-(hydroxymethyl)furan-2(5H)-one.

Genes annotated directly (1):
- CAALFM_C400380WA (D-arabinose 1-dehydrogenase (NAD(P)(+))): involved in, IBA

Identifier: GO:0070485
Synonyms: dehydro-D-arabinono-1,4-lactone anabolism; dehydro-D-arabinono-1,4-lactone biosynthesis; dehydro-D-arabinono-1,4-lactone formation; dehydro-D-arabinono-1,4-lactone synthesis
Parent terms: is a lactone biosynthetic process
